Organism: Homo sapiens
Source: ChEA3 tissue library, other lower GI
Content: genes co-expressed with the factor in samples of this tissue

Co-expressed genes (300):
RP3-468K18.6, TRIM60P18, NOXRED1, AC069282.6, VN1R83P, NXT2, VPS26A, OSTCP1, FOXD4L5, ZBTB6, CATSPERE, RP11-110I1.5, SPCS3, RP13-210D15.8, PURB, CCNJ, UBE2E1, AC008914.1, CTD-2623N2.3, RP11-724O16.1, RP11-611L7.2, AC008746.5, DDX6, BBS10, RP11-397J20.1,
FAM76B, CTD-2062F14.2, MIS12, ZNF878, CTD-2561J22.2, RP11-488L18.4, ZBTB33, CTC-493P15.2, IPO7, RP4-800G7.3, BMI1, EFCAB7, RP11-562I5.1, TRUB1, ELOCP19, RP11-242D8.2, LRRC39, RP11-255H23.5, ACTR2, TIGD7, ALG6, GOLT1B, RAB5A, TLCD4-RWDD3, ZBTB26,
CTAGE7P, TAS2R20, RP11-258C19.4, ERVFRD-3, YAP1, SYNCRIP, TRMT13, TMEM167A, CALM2P2, GTF2A1, FCF1P2, CGGBP1, RP11-526D8.11, RP11-603J24.9, RP11-562I5.2, RP11-458F8.1, TAF1A, VN1R81P, AP000295.9, ZNF770, UFM1, FMR1, RANBP6, PAIP1P1, PCNP,
PRPS1P2, DCAF17, RAD23B, FAM199X, SLC25A36, DCD, IGIP, GOLGA8J, SLC68A2P, NFYB, RP11-517P14.7, ZNF443, RP11-326C3.16, LYSMD3, FASTKD3, SMIM17, BMS1P16, OCLM, SLC22A16, POLR2KP1, FGFR1OP2, ZFP2, CTD-2331H12.5, SOCS4, CDC42,
TRAPPC13, MICU2, PPP1CB, GTF2H2C_2, TTC14, RP3-382I10.7, CBFB, ATG4C, YWHAZP4, RP11-814E24.3, ZNF816-ZNF321P, AACSP1, ZNF449, DNAJC25-GNG10, EIF4EP1, ARL13A, ZRANB2, FBXO11, RP11-686D22.3, ERI1, STAM2, ZNF572, TAF5, TMEM263, C2orf69,
RNF146, RIMOC1, EIF3EP1, IKZF5, SMIM13, AC079753.4, SCOC, TMX3, SFPQ, RP11-573M3.3, DSCC1, MTX3, SGPP1, MBLAC2, JRKL, INTS2, SRSF10, ZDHHC17, ZNF726, RANP4, MANEA, GNPDA2, LRRC70, MAK16, IMPG1,
EPM2AIP1, IFT80, AC087350.1, ZNF92, VAMP4, POLI, GABPA, SNX16, MTATP6P26, BNIP3P17, ZFP69, C18orf54, CHIC1, FAR1, PAX6, ZXDB, BCLAF1, RPE, ZNF354C, QKI, RP11-30L15.4, ZNF107, CCDC82, CBR4, RP11-382D8.3,
BCAS2, NDFIP1, PAQR3, RP11-678L1.1, RP1-7G5.5, DENR, ZNF25, PGBD1, TMED10, PDE6C, RP11-1365D11.1, MTND5P28, UHMK1, LIG4, PCMTD2, GXYLT1, GYPE, EMC2, NAA50, CTA-246H3.11, UBE2Q2, RP11-478C6.6, TSLIG3B, RP11-586E1.1, CAPZA1,
SPATA2P1, PP2D1, MYSM1, SEPTIN14, CHORDC1, RFXAP, UBE2K, AP1S2, UBE2D1, ZNF781, TMEM123, ZHX1, MIER1, RBAK, CNOT6, HNRNPA3, ZNF112, ZNF354A, RWDD4, ZNF117, PPP2R5E, RP11-463D19.2, NUFIP2, RP11-536L3.4, TBC1D15,
CLDN12, RP11-390G14.1, DCUN1D4, RCHY1, IMPACT, RRM2B, RBM45, GPR180, ETAA1, RP11-210N13.1, SET, TRMT1L, MOB1B, PPP6C, TRAPPC6B, RPL31P52, ADSS2, RP11-521C10.1, SNRNP48, FAM8A1, CYYR1, DCK, SEC63, AC073415.2, ZNF182,
ZNF326, RP1-39G22.4, RP11-797H7.1, COPS2, TEX30, TRNT1, CDC50A, PDIK1L, RAB11FIP2, MYBL1, RP11-777F6.3, BIVM, EIF1AX, LIN9, PRPF40A, PRPF39, MTND6P21, RP11-585F1.6, POT1, TSSK4, NEDD1, VN1R108P, MAGOH2P, ORMDL1, PATE2,
SAR1A, RP11-64D22.1, UBA3, GMFB, LARP4, ERGIC2, B3GALNT1, RP11-346E8.1, ZBTB1, PHF6, PMP2, RP11-474D14.2, SMARCAD1, AL109927.1, SYPL1, RBM7, WDR35, ELMOD2, ZMPSTE24, UBA5, TRA2A, ANKRD13C, C2orf66, PAN3, HSPE1-MOB4

Transcription factor: ZNF670 (zinc finger protein 670)
